# RNA polymerase III complex

Organism: Homo sapiens
Source: Gene Ontology annotations
Aspect: cellular component
Evidence codes: IBA biological aspect of ancestor; IDA direct assay; IEA electronic annotation; IPI physical interaction; NAS non-traceable author statement; TAS traceable author statement

RNA polymerase III, one of three nuclear DNA-directed RNA polymerases found in all eukaryotes, is a multisubunit complex; typically it produces 5S rRNA, tRNAs and some of the small nuclear RNAs. Two large subunits comprise the most conserved portion including the catalytic site and share similarity with other eukaryotic and bacterial multisubunit RNA polymerases. The remainder of the complex is composed of smaller subunits (generally ten or more), some of which are also found in RNA polymerase I and others of which are also found in RNA polymerases I and II. Although the core is competent to mediate ribonucleic acid synthesis, it requires additional factors to select the appropriate template.

Genes annotated directly (18):
- POLR3H (RNA polymerase III subunit H): part of, IDA PMID:12391170; IDA PMID:33335104; IPI PMID:33558764; IDA PMID:34675218; 1 more
- POLR2E (RNA polymerase II, I and III subunit E): part of, IDA PMID:33335104; IPI PMID:33558764; IDA PMID:34675218; IBA
- POLR3A (RNA polymerase III subunit A): part of, IDA PMID:24107381; IDA PMID:33335104; IPI PMID:33558764; IDA PMID:34675218; 1 more
- POLR3C (RNA polymerase III subunit C): part of, IDA PMID:24107381; IDA PMID:33335104; IPI PMID:33558764; IDA PMID:34675218; 3 more
- POLR3K (RNA polymerase III subunit K): part of, IDA PMID:33335104; IPI PMID:33558764; IDA PMID:34675218; TAS PMID:9869639; 1 more
- POLR2H (RNA polymerase II, I and III subunit H): part of, IDA PMID:33335104; IPI PMID:33558764; IDA PMID:34675218; IBA
- POLR3G (RNA polymerase III subunit G): part of, IDA PMID:24107381; IDA PMID:33335104; IPI PMID:33558764; IDA PMID:34675218; 2 more
- POLR3F (RNA polymerase III subunit F): part of, NAS PMID:10623476; IDA PMID:24107381; IDA PMID:33335104; IPI PMID:33558764; 3 more
- POLR3GL (RNA polymerase III subunit GL): part of, IDA PMID:24107381; IBA
- POLR2K (RNA polymerase II, I and III subunit K): part of, IDA PMID:33335104; IPI PMID:33558764; IDA PMID:34675218; IBA
- POLR2L (RNA polymerase II, I and III subunit L): part of, IDA PMID:33335104; IPI PMID:33558764; IDA PMID:34675218; IBA
- POLR1C (RNA polymerase I and III subunit C): part of, IDA PMID:24107381; IDA PMID:33335104; IPI PMID:33558764; IDA PMID:34675218; 1 more
- POLR3D (RNA polymerase III subunit D): part of, IDA PMID:24107381; IDA PMID:33335104; IPI PMID:33558764; IDA PMID:34675218; 2 more
- POLR3E (RNA polymerase III subunit E): part of, IDA PMID:24107381; IDA PMID:33335104; IPI PMID:33558764; IDA PMID:34675218; 1 more
- POLR3B (RNA polymerase III subunit B): part of, IDA PMID:24107381; IDA PMID:33335104; IPI PMID:33558764; IDA PMID:34675218; 1 more
- CRCP (CGRP receptor component): part of, IDA PMID:33335104; IPI PMID:33558764; IDA PMID:34675218; IEA; 1 more
- POLR1D (RNA polymerase I and III subunit D): part of, IDA PMID:33335104; IPI PMID:33558764; IDA PMID:34675218; IBA
- POLR2F (RNA polymerase II, I and III subunit F): part of, IDA PMID:33335104; IPI PMID:33558764; IDA PMID:34675218; IBA

Identifier: GO:0005666
Synonyms: DNA-directed RNA polymerase III complex
Parent terms: is a DNA-directed RNA polymerase complex; is a nuclear protein-containing complex
